Organism: Caenorhabditis elegans
Source: Alliance of Genome Resources disease annotations
Evidence codes: IEA electronic annotation

Associated genes (2):
- ced-9 (Apoptosis regulator ced-9): implicated via orthology, IEA based on BCL2 (Hsa)
- sax-3 (Protein sax-3): implicated via orthology, IEA based on ROBO1 (Hsa)

Disease: plasmacytoma
Any discrete, presumably solitary, mass of neoplastic PLASMA CELLS either in BONE MARROW or various extramedullary sites.
Identifier: DOID:3721
Synonyms: Plasma Cell Tumor; Plasma Cell Tumors; Plasmacytomas; Plasmocytoma; Plasmocytomas; solitary myeloma
Parent terms: is a lymphoproliferative syndrome; is a plasma cell neoplasm
